TG(20:5(5Z,8Z,11Z,14Z,17Z)/16:0/20:5(5Z,8Z,11Z,14Z,17Z))
Homo sapiens, Harmonizome dataset HMDB Metabolites of Enzymes

Link: http://www.hmdb.ca/metabolites/HMDB55693
Set type: metabolite
Association: protein-metabolite associations by manual literature curation
Measurement: association by literature curation

Genes (34):
APOB, LIPG, APOC3, APOA5, PNLIPRP1, LPL, CPT1B, APOE, MGLL, CEL, MTTP, LIPC, APOA1, DGAT2, CPT1A, PNPLA4, PNPLA3, CETP, P4HB, CES1, MOGAT1, PLB1, LIPF, PNLIP, SLC27A1,
CD36, CPT2, LIPE, DGAT1, MOGAT3, APOA4, LIPA, MOGAT2, PNLIPRP2
